Organism: Macaca mulatta
Source: Gene Ontology annotations
Aspect: biological process
Evidence codes: IEA electronic annotation

Genes annotated directly (1):
- ZBED3 (zinc finger BED-type containing 3): involved in, IEA

Further genes annotated to more specific terms (1):
- MYZAP (myocardial zonula adherens protein)

GO term: endoplasmic reticulum localization
Any process in which endoplasmic reticulum is transported to, and/or maintained in, a specific location within the cell.
Identifier: GO:0051643
Synonyms: endoplasmic reticulum localisation; ER localization; establishment and maintenance of ER localization
Parent terms: is a organelle localization; part of endoplasmic reticulum organization
Child terms with annotated genes: maintenance of ER location (1)
